microRNA set: Zfyve1
Species: Mus musculus
Database: miEAA, miRTarBase mature

microRNAs (3):
mmu-miR-132-3p mmu-miR-212-3p mmu-miR-7b-5p
